Organism: Sus scrofa
Source: Gene Ontology annotations
Aspect: molecular function
Evidence codes: IEA electronic annotation

Genes annotated directly (1):
- LPGAT1: enables, IEA

GO term: lysophosphatidylethanolamine acyltransferase activity
Catalysis of the transfer of acyl groups from an acyl-CoA to lysophosphatidylethanolamine.
Identifier: GO:0071618
Parent terms: is a lysophospholipid acyltransferase activity
